Organism: Homo sapiens
Source: Enrichr library Rare Diseases GeneRIF ARCHS4 Predictions
Set type: genes associated with a disease
Resource: https://www.ncbi.nlm.nih.gov/gene/about-generif

Genes (200):
AADAC EPCAM CDHR5 F2 AOC1 SOWAHA CDX1 AKR7A3 DPP4 C2 OLFM4 OTC PRR15L ACE ITIH1 SLC28A1 TRIM15 AMN ADH6 GUCA2B C2orf72 SLC39A5 HNF4A ORM1 C8A
ANPEP IL22RA1 ZG16 SLCO1B1 CPO TMEM176A PCK2 HGD SLC17A4 ISX MBL2 ENTPD8 FABP1 CREB3L3 MALRD1 SDCBP2 ADH1C CYP2C18 SLC5A1 SERPINA4 UGT2B7 MYH14 GNA11 PBLD RP11-407N17.3
PTPRH MGAT4B GPA33 APOA4 C4A ITIH3 TSPAN8 ABCG8 MAOB SEMA4G GBA3 CCDC68 HAO1 PLG CYP2C9 SLC51B VIL1 MEP1B CDH17 MTND4P20 NHERF4 UGT2B4 HNF4G APOA5 TF
F9 DPEP1 GUCA2A LGALS4 ALDOB MALL SERPINC1 USH1C ENPEP HKDC1 TMEM82 ACSL5 HHLA2 GLUD1 FGA UGT2A3 FGB CLDN7 SERPINA1 CYP2J2 VTN KNG1 FCGBP APOBEC1 CYP4F2
PLA2G12B CLRN3 TMEM54 RBP2 BTNL8 PRAP1 ENTPD5 SLC23A1 ANGPTL3 SLC46A3 SI SLC22A1 HP CAPN5 ACE2 ORM2 ERBB3 C1orf115 RNF128 POF1B KHK APOH MYO1A MTTP ALB
ACOX1 MUC13 EPS8L2 C8B FABP2 C5 XPNPEP2 ITIH4 GJB1 CCL15-CCL14 UGT1A4 GLYCTK C4BPA NR1I2 BTNL3 SLC7A9 SLC6A19 NR1H4 SELENOP SLC13A2 RP11-400G3.5 SEC16B CFB PROC CHP2
PAH FABP6 PCK1 MEP1A EPS8L3 APOC3 MAOA SLC15A1 MYO1D CPB2 TMEM45B MOGAT2 MUC3A HSD11B2 TMIGD1 APOC4-APOC2 SLC2A2 C3 GUCY2C MISP NAT2 CDX2 A1CF PLS1 SOWAHB
F11 FMO5 GSTA1 FGL1 B3GNT3 C6 AGT HPR DEFA6 CYP4F12 CES2 KRT20 CGN AMBP MUC17 MAT1A G6PC1 EPB41L4B ATRN CDHR2 DPYS SLC39A14 CLCA1 SLC5A9 PHGR1

Gene list: Cholestasis progressive familial intrahepatic 2
